Organism: Rattus norvegicus
Source: miEAA, GO Annotations indirect mature

microRNAs (5):
rno-miR-125a-5p, rno-miR-132-3p, rno-miR-290, rno-miR-338-3p, rno-miR-664-3p

microRNA set: cellular response to cell-matrix adhesion (GO:0071460)
